Virus-Host PPI P-HIPSTer 2020
Organism: Homo sapiens
Source: Enrichr
Each entry lists human proteins that interact, or are predicted to interact, with a virus or viral protein.

## Macacine alphaherpesvirus 1 DNA packaging tegument protein UL25 (gene: UL25)
Genes: YWHAG, YWHAE, YWHAB, YWHAQ, SFN, YWHAZ, YWHAH

## Macacine alphaherpesvirus 1 DNA packaging tegument protein UL17 (gene: UL17)
Genes: YWHAG, YWHAE, YWHAB, YWHAQ, SFN, YWHAZ, YWHAH

## Macacine alphaherpesvirus 1 envelope glycoprotein K (gene: UL53)
Genes: YWHAG, YWHAE, YWHAB, YWHAQ, SFN, YWHAZ, YWHAH

## Macacine alphaherpesvirus 1 virion protein US10 (gene: US10)
Genes: YWHAG, YWHAE, YWHAB, YWHAQ, SFN, YWHAZ, YWHAH

## Macacine alphaherpesvirus 1 envelope glycoprotein M (gene: UL10)
Genes: YWHAG, YWHAE, YWHAB, YWHAQ, SFN, YWHAZ, YWHAH

## Macacine alphaherpesvirus 1 envelope glycoprotein I (gene: US7)
Genes: YWHAG, YWHAE, YWHAB, YWHAQ, SFN, YWHAZ, YWHAH

## Macacine alphaherpesvirus 1 tegument protein VP11/12 (gene: UL46)
Genes: YWHAG, YWHAE, YWHAB, YWHAQ, SFN, YWHAZ, YWHAH

## Macacine alphaherpesvirus 1 DNA polymerase catalytic subunit (gene: UL30)
Genes: YWHAG, RB1, YWHAE, YWHAB, YWHAQ, SFN, YWHAZ, YWHAH

## Macacine alphaherpesvirus 1 tegument protein UL37 (gene: UL37)
Genes: YWHAG, YWHAE, YWHAB, YWHAQ, SFN, YWHAZ, YWHAH

## Macacine alphaherpesvirus 1 ubiquitin E3 ligase ICP0 (gene: RL2)
Genes: YWHAG, YWHAE, YWHAB, YWHAQ, SFN, YWHAZ, YWHAH

## Macacine alphaherpesvirus 1 envelope protein UL43 (gene: UL43)
Genes: YWHAG, YWHAE, YWHAB, YWHAQ, SFN, YWHAZ, YWHAH

## Macacine alphaherpesvirus 1 transcriptional regulator ICP4 (gene: RS1)
Genes: YWHAG, YWHAE, YWHAB, YWHAQ, SFN, YWHAZ, YWHAH

## Macacine alphaherpesvirus 1 deoxyribonuclease (gene: UL12)
Genes: YWHAG, YWHAE, YWHAB, YWHAQ, SFN, YWHAZ, YWHAH

## Macaque simian foamy virus Env (gene: env)
Genes: YWHAG, YWHAE, YWHAB, YWHAQ, SFN, YWHAZ, YWHAH

## Mamastrovirus 1 VP26 precursor
Genes: YWHAG, YWHAE, YWHAB, SFN, GRB2, YWHAZ, YWHAH

## Mamastrovirus 1 VP29 precursor
Genes: YWHAG, YWHAE, YWHAB, ITGA4, SFN, GRB2, YWHAZ, YWHAH

## Mamastrovirus 1 VP34 precursor
Genes: APP, NPM1, YWHAE, YWHAQ, BRCA1, GRB2, YWHAZ

## Maraba virus RNA-depedent RNA polymerase (gene: L)
Genes: YWHAG, YWHAE, YWHAB, YWHAQ, SFN, YWHAZ, YWHAH

## Maraba virus nucleocapsid (gene: N)
Genes: SRC, YWHAE, STAT1, STAT3, GRB2, ESR1, YWHAZ, YWHAH

## Mayaro virus envelope glycoprotein E3
Genes: SRC, STAT1, STAT3, GRB2, ELAVL1, EGFR

## Measles morbillivirus matrix protein (gene: M)
Genes: YWHAG, YWHAE, YWHAB, YWHAQ, GRB2, YWHAZ, YWHAH

## Measles virus genotype D4 matrix protein (gene: M)
Genes: YWHAG, YWHAE, YWHAB, YWHAQ, GRB2, YWHAZ, YWHAH

## Measles virus genotype D8 matrix protein (gene: M)
Genes: YWHAG, YWHAE, YWHAB, YWHAQ, GRB2, ESR1, YWHAZ, YWHAH

## Measles virus genotype G3 matrix protein (gene: M)
Genes: YWHAG, YWHAE, YWHAB, YWHAQ, GRB2, ESR1, YWHAZ, YWHAH

## Measles virus strain MVi/Arizona.USA/11.08/2 matrix protein (gene: M)
Genes: YWHAG, YWHAE, YWHAB, YWHAQ, GRB2, YWHAZ, YWHAH

## Measles virus strain MVi/California.USA/16.03 matrix protein (gene: M)
Genes: YWHAG, YWHAE, YWHAB, YWHAQ, GRB2, ESR1, YWHAZ, YWHAH

## Measles virus strain MVi/California.USA/8.04 matrix protein (gene: M)
Genes: YWHAG, YWHAE, YWHAB, YWHAQ, GRB2, YWHAZ, YWHAH

## Measles virus strain MVi/Florida.USA/19.09 matrix protein (gene: M)
Genes: YWHAG, YWHAE, YWHAB, YWHAQ, GRB2, YWHAZ, YWHAH

## Measles virus strain MVi/New Jersey.USA/45.05 matrix protein (gene: M)
Genes: YWHAG, YWHAE, YWHAB, YWHAQ, GRB2, YWHAZ, YWHAH

## Measles virus strain MVi/New York.USA/26.09/3 matrix protein (gene: M)
Genes: YWHAG, YWHAE, YWHAB, YWHAQ, GRB2, YWHAZ, YWHAH

## Measles virus strain MVi/Texas.USA/4.07 matrix protein (gene: M)
Genes: YWHAG, YWHAE, YWHAB, YWHAQ, GRB2, YWHAZ, YWHAH

## Measles virus strain MVi/Virginia.USA/15.09 matrix protein (gene: M)
Genes: YWHAG, YWHAE, YWHAB, YWHAQ, GRB2, YWHAZ, YWHAH

## Measles virus strain MVi/Washington.USA/18.08/1 matrix protein (gene: M)
Genes: YWHAG, YWHAE, YWHAB, YWHAQ, GRB2, YWHAZ, YWHAH

## Melaka orthoreovirus RNA polymerase
Genes: PCNA, YWHAG, YWHAE, YWHAB, YWHAQ, SFN, YWHAZ, YWHAH

## Menangle virus nucleocapsid protein (gene: N)
Genes: YWHAG, YWHAE, YWHAB, HSPA5, YWHAQ, SFN, YWHAZ, YWHAH

## Menangle virus attachment protein (gene: HN)
Genes: YWHAG, YWHAE, YWHAB, YWHAQ, GRB2, YWHAZ, YWHAH

## Menangle virus membrane protein (gene: M)
Genes: YWHAG, YWHAE, YWHAB, YWHAQ, SFN, GRB2, YWHAZ, YWHAH

## Menangle virus fusion protein (gene: F)
Genes: PCNA, MAFF, OR10H3, C4BPA, LIG4, RCOR1

## Merkel cell polyomavirus major capsid protein VP1
Genes: YWHAG, YWHAE, YWHAB, YWHAQ, SFN, YWHAZ, YWHAH

## Middle East respiratory syndrome-related coronavirus nsp1 protein (gene: orf1ab)
Genes: STAT1, UBB, STAT3, BRCA1, ISG15, GRB2, UBA52

